Transcription factor: TCF24 (transcription factor 24)
Species: Homo sapiens
Database: ChEA3 tissue library, urinary
Content: genes co-expressed with the factor in samples of this tissue

Co-expressed genes (300):
NKRF, TAF5, SERBP1, MTHFD1, RRM2P3, CDC25A, SLC6A15, GLO1, SCML2, NT5C1A, USP1, TIPIN, DPYSL5, PARP1, NUP205, SLAIN1, HEY1, NPTX1, RFC5, MCM2, EXO1, C1QBP, RIMS4, SNRNP48, CKB,
TRAP1, NUP133, SLC35F1, RBBP7, PCGF6, DEPDC1, NUP62CL, LIN9, CSTF2, PITX3, TCP1, DHFR, PPAT, DLAT, LBR, LIN28B, LONRF3, LARS2, PRIM1, TXLNG, SYT3, HOXD13, CCT4, WDR3, DRG1,
NEUROG2, RPA2, SFXN1, TFAM, GBX1, DARS2, BLM, MCM6, TAF4B, IGF2BP1, CCT7, YTHDF2, HSF2, GEMIN4, KATNA1, CDC45, NKX2-5, MCM10, HBS1L, HLTF, SP9, RACK1, PFAS, ERCC6L, PPP1R8,
MAD2L1, RAC3, RPRD1A, TIMM8A, SNRNP40, NPPC, NPAS1, CCDC117, EFTUD2, ZNF689, SPRTN, WNT10B, MZT1, INTS13, NDC1, RPF2, SLC35B4, DIRAS1, GMNN, CDC6, SCML1, ELOVL4, NVL, POU4F1, RNF138,
DCLRE1A, WNT3A, ZCCHC12, MCM4, TMEM74, COPS3, ORC1, NT5C3B, RNF40, MAFA, PRRT4, NCAPD3, DTL, PAX3, UBE2O, RCC1, PHF6, EN2, POLR1B, PRMT5, DDX20, USP39, SUPT16H, SNCB, MCM7,
SENP3, GNAZ, LHX8, TSR1, POLA1, NAA15, EPRS1, BIRC5, CDC7, MCM3, TRMT10C, EIF3I, ACLY, ABCF2, MPP2, BRSK2, SMC1A, DHX30, ATG4C, PUSL1, PPM1E, DCUN1D5, CDX2, ALKBH5, TARS2,
PDXP, NOC3L, GATA4, RADX, PMPCA, LTV1, XRCC6, RMND5A, ITPRIPL1, CTPS1, TOMM20, ALX4, IARS1, COQ3, FEN1, FIGNL1, GINS2, HDHD5, AMD1, PRPSAP2, POLR3A, FZD9, SNRPB, VRK1, HPRT1,
FOXG1, TRIM9, RFC2, MIEF1, POLR2B, LBX1, AMOT, CPOX, NCAPG, MATK, DDX50, PAICS, JPH3, PRPS1, CEP85, ZUP1, AGK, ZDHHC22, BORA, PPP5C, ESPL1, LINC02693, MRM3, ABCE1, SDE2,
PPA1, MSH6, PPP1CC, ARHGDIG, DIS3, SMOC1, TCOF1, PCMT1, ZNF887P, CUL1, KPNB1, HASPIN, PM20D2, SSRP1, VPS33A, ZNF768, GLA, MAGT1, NOP14, CCDC28A-AS1, COQ8A, GRID1, VBP1, AARS2, CENPV,
MCMBP, BARHL2, FBXO5, GTPBP3, C8orf88, SIX1, SPINK2, DHX40P1, YDJC, NOC2L, RRM1, SLITRK3, ABCB10, DNAAF3, SNAP47, ALKAL1, DDX21, KIF11, TSNAX, ART5, ADAM11, NKX3-2, INTS7, POLD1, CCT3,
BCOR, FAF1, VAX2, DHX37, ZBTB33, ASNSD1, EIF1AX, RANBP1, ZKSCAN4, RPF1, GREB1L, ALKBH8, CHAC2, KBTBD6, NABP2, NALF2, PHKA1, TMEM170B, NLE1, TTK, MAGEB2, ISL2, SMG8, ABT1, TGDS,
PLS3, CDCA7, SLC25A17, GRK6, CHUK, HS6ST2, KBTBD8, HAT1, WDCP, LRCH2, AURKB, ADCYAP1R1, NCAPH, YARS1, H1-6, NONO, PRC1, JAKMIP1, HDDC3, NSMCE4A, RPS4X, DNAJC6, RHBDL3, NAA10, H2BC27P
